Organism: Homo sapiens
Source: Harmonizome dataset DISEASES Text-mining Gene-Disease Association Evidence Scores
Set type: disease
Association: gene-disease associations from automated text-mining of biomedical literature
Measurement: association by text-mining

Genes (9):
PDSS1, LSR, HNMT, FGF8, MAPT, GRM5, ELP1, KCNK9, SHH

Set: prosopagnosia
An agnosia that results in the loss of the ability to consciously recognize familiar faces. (Human Disease Ontology, DOID_4970)
